Set: TG(24:1(15Z)/20:1(11Z)/20:4(8Z,11Z,14Z,17Z))
Species: Homo sapiens
Database: Harmonizome dataset HMDB Metabolites of Enzymes
Link: http://www.hmdb.ca/metabolites/HMDB52104
Set type: metabolite
Association: protein-metabolite associations by manual literature curation
Measurement: association by literature curation

Genes (34):
DGAT2, APOE, CPT1B, CES1, MOGAT1, CPT2, P4HB, PLB1, LIPF, CETP, MOGAT2, MGLL, CD36, LIPA, LIPC, PNLIPRP1, APOA5, DGAT1, SLC27A1, LPL, LIPG, APOB, MTTP, CPT1A, APOC3,
PNPLA4, CEL, PNLIP, PNPLA3, APOA1, MOGAT3, LIPE, PNLIPRP2, APOA4
